SETD2
Homo sapiens, Harmonizome dataset Pathway Commons Protein-Protein Interactions

SET domain containing 2. Huntington's disease (HD), a neurodegenerative disorder characterized by loss of striatal neurons, is caused by an expansion of a polyglutamine tract in the HD protein huntingtin. This gene encodes a protein belonging to a class of huntingtin interacting proteins characterized by WW motifs. This protein is a histone methyltransferase that is specific for lysine-36 of histone H3, and methylation of this residue is associated with active chromatin. This protein also contains a novel transcriptional activation domain and has been found associated with hyperphosphorylated RNA polymerase II. [provided by RefSeq, Aug 2008] (NCBI Entrez Gene Database, 29072)

Link: http://www.ncbi.nlm.nih.gov/gene/29072
Set type: interacting protein
Association: protein-protein associations from low-throughput or high-throughput protein-protein interaction data
Measurement: association by data aggregation

Genes (95):
ALYREF ATXN1 BCLAF1 BMI1 CBX8 CHAMP1 CIC CLK2 CPSF1 CPSF2 CPSF4 CSNK2A1 CSNK2B DDX5 DGKZ DIMT1 ELAVL1 EP300 ESCO2 FBL FIP1L1 GTPBP4 H2AC4 H2BC1 H2BC3
H3C2 H4C6 HLF HMGN5 HNRNPM HTT HUWE1 IGF2BP1 IGF2BP2 IGF2BP3 ILF2 ILF3 IWS1 KIF20B KRI1 KRR1 LIG3 LTV1 LUC7L MOV10 MTREX NBN NFIL3 NOP2 NPM1
NUCLEOLIN OGA PABPC1 PCGF1 PCGF2 PCGF3 PCGF5 PCGF6 PDCD11 PHC2 PKP2 PNN POLR2A PPAN PPHLN1 PSME3 PUM3 RACK1 RARA RBBP6 RBM39 RBM7 RING1 RNF2 SIAH2
SMAD3 SON SOX2 SPAG9 STAU1 TGFBR1 TNPO3 TP53 TSR1 UBC UBR1 WDR33 YBX1 YBX3 YTHDC2 ZCCHC3 ZCCHC8 ZFR ZNF30 ZNF717
